JAK3
Homo sapiens, miEAA, miRTarBase mature

microRNAs (12):
- hsa-miR-335-5p
- hsa-miR-198
- hsa-miR-504-5p
- hsa-miR-6791-5p
- hsa-miR-555
- hsa-miR-7703
- hsa-miR-3620-3p
- hsa-miR-29b-1-5p
- hsa-miR-6861-5p
- hsa-miR-6742-3p
- hsa-miR-4292
- hsa-miR-4793-3p
